# copper ion transmembrane transporter activity (GO:0005375)

Organism: Homo sapiens
Source: miEAA, GO Annotations indirect mature

microRNAs (187):
hsa-let-7a-5p, hsa-let-7b-5p, hsa-let-7c-5p, hsa-let-7d-5p, hsa-let-7e-5p, hsa-let-7f-5p, hsa-let-7g-5p, hsa-let-7i-5p, hsa-miR-101-3p, hsa-miR-10a-5p, hsa-miR-10b-5p, hsa-miR-122-5p, hsa-miR-1237-3p, hsa-miR-124-3p, hsa-miR-1257, hsa-miR-1260a, hsa-miR-1260b, hsa-miR-1273h-5p, hsa-miR-1277-5p, hsa-miR-1285-3p, hsa-miR-1297, hsa-miR-130a-3p, hsa-miR-130b-3p, hsa-miR-148b-3p, hsa-miR-149-3p,
hsa-miR-1537-3p, hsa-miR-155-5p, hsa-miR-16-5p, hsa-miR-1827, hsa-miR-183-5p, hsa-miR-185-5p, hsa-miR-188-3p, hsa-miR-190a-3p, hsa-miR-196a-3p, hsa-miR-1976, hsa-miR-200c-5p, hsa-miR-203b-3p, hsa-miR-21-5p, hsa-miR-218-5p, hsa-miR-222-3p, hsa-miR-223-5p, hsa-miR-24-3p, hsa-miR-26a-5p, hsa-miR-26b-5p, hsa-miR-27a-3p, hsa-miR-27b-3p, hsa-miR-297, hsa-miR-301a-3p, hsa-miR-301b-3p, hsa-miR-3065-5p,
hsa-miR-30b-3p, hsa-miR-30c-1-3p, hsa-miR-30c-2-3p, hsa-miR-3122, hsa-miR-3123, hsa-miR-3156-3p, hsa-miR-3177-5p, hsa-miR-3187-5p, hsa-miR-3190-5p, hsa-miR-32-5p, hsa-miR-320a-3p, hsa-miR-335-5p, hsa-miR-339-5p, hsa-miR-3529-3p, hsa-miR-3614-3p, hsa-miR-3614-5p, hsa-miR-3650, hsa-miR-3666, hsa-miR-3667-5p, hsa-miR-3689a-3p, hsa-miR-3689b-3p, hsa-miR-3689c, hsa-miR-374b-5p, hsa-miR-383-5p, hsa-miR-3913-5p,
hsa-miR-3924, hsa-miR-3925-5p, hsa-miR-3926, hsa-miR-3927-3p, hsa-miR-3929, hsa-miR-423-3p, hsa-miR-4279, hsa-miR-4295, hsa-miR-4301, hsa-miR-4306, hsa-miR-4421, hsa-miR-4451, hsa-miR-4458, hsa-miR-4465, hsa-miR-4478, hsa-miR-4500, hsa-miR-4501, hsa-miR-450a-1-3p, hsa-miR-4517, hsa-miR-451b, hsa-miR-454-3p, hsa-miR-4649-3p, hsa-miR-4655-5p, hsa-miR-4682, hsa-miR-4696,
hsa-miR-4722-3p, hsa-miR-4725-5p, hsa-miR-4728-5p, hsa-miR-4736, hsa-miR-4793-3p, hsa-miR-484, hsa-miR-485-5p, hsa-miR-493-5p, hsa-miR-495-3p, hsa-miR-500b-3p, hsa-miR-5011-5p, hsa-miR-508-5p, hsa-miR-511-3p, hsa-miR-5189-5p, hsa-miR-518d-5p, hsa-miR-518e-5p, hsa-miR-518f-5p, hsa-miR-519a-5p, hsa-miR-519b-5p, hsa-miR-519c-5p, hsa-miR-520c-5p, hsa-miR-520g-5p, hsa-miR-522-5p, hsa-miR-523-5p, hsa-miR-526a-5p,
hsa-miR-548an, hsa-miR-548c-3p, hsa-miR-548s, hsa-miR-550a-3p, hsa-miR-5571-3p, hsa-miR-5579-5p, hsa-miR-5580-3p, hsa-miR-5582-5p, hsa-miR-5583-3p, hsa-miR-567, hsa-miR-5688, hsa-miR-5694, hsa-miR-5699-3p, hsa-miR-574-5p, hsa-miR-582-5p, hsa-miR-612, hsa-miR-615-3p, hsa-miR-616-5p, hsa-miR-6500-3p, hsa-miR-6501-3p, hsa-miR-6512-3p, hsa-miR-6513-3p, hsa-miR-6513-5p, hsa-miR-652-3p, hsa-miR-655-5p,
hsa-miR-661, hsa-miR-665, hsa-miR-6720-5p, hsa-miR-6727-3p, hsa-miR-6747-3p, hsa-miR-6771-3p, hsa-miR-6777-5p, hsa-miR-6779-5p, hsa-miR-6780a-5p, hsa-miR-6785-5p, hsa-miR-6788-5p, hsa-miR-6799-5p, hsa-miR-6808-5p, hsa-miR-6825-5p, hsa-miR-6831-5p, hsa-miR-6849-3p, hsa-miR-6860, hsa-miR-6867-5p, hsa-miR-6869-5p, hsa-miR-6883-5p, hsa-miR-6884-5p, hsa-miR-6889-5p, hsa-miR-6893-5p, hsa-miR-7-1-3p, hsa-miR-7-2-3p,
hsa-miR-7106-5p, hsa-miR-7160-5p, hsa-miR-766-3p, hsa-miR-7703, hsa-miR-8062, hsa-miR-887-5p, hsa-miR-9-5p, hsa-miR-92a-3p, hsa-miR-92b-3p, hsa-miR-939-3p, hsa-miR-940, hsa-miR-98-5p
